Disease: vertebral anomalies and variable endocrine and T-cell dysfunction
Species: Rattus norvegicus
Database: Rat Genome Database disease ontology annotations
Description: A syndrome that has material basis in heterozygous mutation in the TBX2 gene on chromosome 17q23 and is characterized by craniofacial dysmorphisms, cardiac anomalies, skeletal malformations, immune deficiency, endocrine abnormalities and developmental impairments.
Identifier: DOID:0070345
Synonyms: heterozygotes for TBX2 variants; VETD
Parent terms: is a autosomal dominant disease; is a syndrome; is a Multiple Abnormalities
Evidence codes: ISO sequence orthology

Genes annotated directly (1):
- Tbx2 (T-box transcription factor 2): ISO from OMIM; ISO from ClinVar PMID:25741868
